Set: Oculocutaneous albinism type IB
Species: Homo sapiens
Database: Harmonizome dataset DISEASES Text-mining Gene-Disease Association Evidence Scores 2025
Set type: disease
Association: gene-disease associations from automated text-mining of biomedical literature
Measurement: association by text-mining

Genes (28):
OCA2, TYR, SLC45A2, HPD, GPR143, TYRP1, SLC24A5, FAH, LRMDA, SLITRK6, BLOC1S3, SLC16A12, HPS6, MYO5A, FRMD7, BLOC1S6, PLCG2, HPS3, KLLN, ZNF469, DCT, SLITRK1, GNAT2, PRUNE2, MC1R,
CNGB3, CNGA3, COL8A2
